GO term: IMP biosynthetic process
Species: Gallus gallus
Database: Gene Ontology annotations
Description: The chemical reactions and pathways resulting in the formation of IMP, inosine monophosphate.
Identifier: GO:0006188
Synonyms: IMP anabolism; IMP biosynthesis; IMP formation; IMP synthesis
Parent terms: is a purine ribonucleotide biosynthetic process; is a purine ribonucleoside monophosphate biosynthetic process; is a IMP metabolic process
Child terms with annotated genes: 'de novo' IMP biosynthetic process (6); IMP salvage (6)
Aspect: biological process
Evidence codes: IBA biological aspect of ancestor; IEA electronic annotation

Genes annotated directly (3):
- AMPD1 (adenosine monophosphate deaminase 1): involved in, IBA; IEA
- AMPD2 (adenosine monophosphate deaminase 2): involved in, IBA; IEA
- AMPD3 (adenosine monophosphate deaminase 3): involved in, IEA

Further genes annotated to more specific terms (9):
GART ADSL PPAT APRT HPRT1 GARTL LOC769866 ATIC PAICS
